Gene list: KMS-27
Species: Homo sapiens
Database: Harmonizome dataset Klijn et al., Nat. Biotechnol., 2015 Cell Line Gene Expression Profiles
Description: cell line derived from haematopoietic_and_lymphoid_tissue (Cancer Cell Line Encyclopedia)
Set type: cell line
Association: gene-cell line associations by differential expression of gene across cell lines
Measurement: gene expression by RNA-seq

High expression (1639):
ZNRD2-DT, PIP5KL1, LOC644656, LPAR6, MIR497HG, MIR3916, BACC1, LOC100129104, IL4I1, ZNF284, CNTNAP1, ACP4, LINC02878, TTC17, CARS1, FREY1, MUS81, STS, ZNF222, UCP3, SLC25A45, LOC100129917, POLR1B, ZNF252P-AS1, OCLM,
TUT1, DNASE2, DNAH1, ZNF235, RBM6, AMIGO3, LOC100272217, DNHD1, CD58, AGAP5, MICOS13, PEX16, FLRT1, LINC01311, TSEN15, TRIM66, LOC730101, THBS4, ACSBG2, MIR4453, MIR4453HG, ERLEC1, ZNF275, CCDC88B, RGS16,
LOC100288162, ZNF155, ZNF343, BMS1P4, FANCF, ZFAT-AS1, AMZ1, SNHG21, LOC100289230, LOC100133315, LOC100129215, NPIPA5, CLPTM1L, CHAC1, ZFAT, BTN3A1, EPRS1, DDX49, ZNF281, CYP2R1, SEL1L, SPDYE1, SPTY2D1, LOC100507316, JAK3,
LOC644961, BMF, ADM2, MFAP3L, SLC6A9, EML2-AS1, RAD51-AS1, TRADD, EDRF1, GLI4, AURKAP1, LOC100335030, CTH, ZNF432, NLRP9, ZNF202, DUS3L, SCPEP1, THUMPD3-AS1, LOC100131691, LINC00115, LOC283588, FAM186B, LOC100130428, LINC01023,
BET1L, TMEM143, IL27RA, ZBED3-AS1, RNF123, TIMM10B, TMPPE, ZBED3, GPR108, DRC2, FTH1P3, FUT1, FICD, ZNF221, CCR10, LOC100507071, ARR3, ZNF226, ZDHHC11, SRPRA, MIR570HG, C2CD2L, TRMT13, SLC16A8, ATF5,
PRKCSH, FERMT3, RIOX2, TSSK4, ZNF20, DNAAF4-CCPG1, SLC39A9, TLCD5, ZSWIM6, TEKT4P2, MIR4271, CCPG1, MIS12, HNRNPU, HARBI1, PPM1M, BCAN, RASGRP3, EDEM1, ZNF557, CBY3, PGBD2, ROCK1P1, AKNA, CPEB3,
MIR4751, SYVN1, ELL, CHID1, PSAT1, RABL2A, PPP1R15B, ZNF37BP, LOC391322, ICOSLG, LONP1, SDCBP2-AS1, SLC35F2, MAP2K7, ETV2, SLC43A1, HSPA13, INHBE, PHGDH, SYCE1L, YJEFN3, ZNF227, PDP2, LOC100506282, BATF3,
LDHAL6A, STT3A, ZBTB26, CELF6, C3orf62, MGAT2, COPE, SESN2, TRIM52, ZBTB3, TANK, KLHL28, TOLLIP-DT, NPIPA1, LOC554206, SNORA41, ZDBF2, RBL2, PGPEP1, ZAN, KAT5, LOC100128288, PMS2P3, RNASEH2C, FRMD6-AS1,
LOC399900, ADAM8, KMT2E-AS1, HMGA1P4, FKBP2, KRABD2, LOC100506713, CEP128, NPIPA3, CHMP7, COX20, LRRC39, ANKMY1, AMPD1, RTTN, ZNF485, CNTF, VMAC, SYTL1, SH3BGR, NBEAL2, ZNF653, UBXN1, TMEM214, RCBTB2,
SELENOS, FNBP4, SNORD97, B3GAT3, SCAMP3, TRPM7, SPCS2P4, CTAGE7P, KIF21B, SNORA75, RAP1A, ASS1, ZFC3H1, SLC23A1, SLC10A7, ZFP62, TRIB1, TMPRSS9, ARSG, TMOD4, ZNF546, MIA3, LOC100270804, LOC100147773, PKD1P1,
FKBP11, BTN3A2, ZNF233, NPIPA2, LOC100129216, PRPF19, ZNF841, INTS6-AS1, ZNF266, SEC61A1, FOCAD, AOC2, ZNF136, HEATR1, ARFGAP3, LINC00652, CUL9, OLMALINC, ZSCAN20, PHF21A, RRP12, MISFA, AOC3, ZNF225, PUS3,
FEN1, LINC01126, DPM2, VLDLR, CBX7, LINC00324, SRSF8, LOC344967, VPS51, HERPUD1, ZNF852, CCDC30, EIF3G, LOC100506127, ZNF558, SDAD1, SRP54-AS1, SLC33A1, GPT2, ALDH1L2, DPAGT1, CTR9, CATSPERD, ERN1, REM2,
ACACB, LOC100506804, LOC100130856, KMT2A, EML5, MAN1C1, PGBD4, MSANTD4, MYDGF, WDR88, FBXW7, AGAP6, GMPPB, TSSC4, AGA, RAB3GAP1, FARSA, SPCS2, PSPN, MANEA, ELK4, ARID5A, SAXO4, RHEBL1, CRNDE,
MGAT3, MZF1, NUDT22, OGT, TXNDC15, ZCCHC8, P2RY11, PRORSD1P, CTU1, EML2, TXNDC11, ZNF625-ZNF20, ALG2, UBALD2, GUSBP4, ZKSCAN8P1, GARS1, SART1, ACCS, ZNF780B, ARHGAP9, GHRLOS, ST6GALNAC4, CHMP4A, FAM174C,
HSP90B1, SPOPL, PHYKPL, B3GALNT2, ZNF619, CCDC82, ANKRD37, TMEM109, TMEM259, MANF, ITGAL, ZNF224, SLC39A3, TNFAIP8, LARP1B, BTN3A3, ZNF317, EOLA2-DT, RBM34, SNORD14A, HSH2D, NXF1, APBA3, CYP2D7, SZT2,
TMEM198B, NUP62, STX5, IL18BP, VOPP1, MINAR1, FOXRED1, DNAJC3-DT, PPAN-P2RY11, NIBAN1, ZNF252P, SNORA3A, FAM87B, TIMM44, GCNA, GUSBP11, SEC24C, ZNF587B, LOC100130157, CHUK, LOC283693, ERO1B, SNORD14B, NFXL1, GMPPA,
EDEM3, TMEM258, FBXL6, USP19, POLR3E, AGBL3, SLX4IP, PCF11, ATXN2L, NLGN3, GAREM1, INTS4, SNORD45C, NFKBIA, CHRNA10, TEX22, B4GALT3, CATSPERG, ZBTB49, ZC3H10, ZNF223, SSR2, SRP72, VDR, NPRL2,
LINC-PINT, GPLD1, MIR9-3HG, BTN2A3P, FAM86HP, ENTPD1-AS1, FIBP, GTSE1-DT, FDXACB1, SNORA55, EIF2AK3, PLAC8L1, SNHG20, DHPS, SNORA84, PYCR2, WDR83, BOD1L1, ZNF674, BORCS8-MEF2B, LDLRAP1, SNORD6, SNORA48, LINC01144, HMBOX1,
ZNF19, BIRC3, BABAM1, HSP90B3P, RRP8, EXOC8, TFB2M, LOC642236, MRPL54, DNAJC24, ALOX12, DNM1P35, TMC3, TRMT112, MTX3, NXPH4, ZNF594, PLEKHH3, LOC100506459, DUSP22, DYNLT2, PRDM1, QPCTL, ENTPD1, DDIT4,
CLDND1, LTN1, ZNF791, CD160, BTN2A2, RNASEK-C17orf49, SELENOH, C11orf71, MED8, KIAA1586, PTCH2, ADM5, IFNAR2, TMEM208, MEF2B, DERL2, MATN1-AS1, TSPAN33, LOC100129781, AKAP8, FAM114A2, TCF3, ZBTB38, EOLA1-DT, CUTALP,
CTC1, RPS10P7, MEI1, SCYL3, C19orf73, CEP350, GHRL, FIGNL1, ZNF559, LOC642423, TMEM223, SRPRB, LYG1, JRKL, ZNF169, ATP8A1, LMCD1, EPM2AIP1, MRPL34, GPATCH4, ZNF121, MBD1, ZNF404, LOC400927, CCDC163,
ZNF333, SNORD76, ALG1L2, LOC100506458, COG3, TYK2, SAMD9L, RPSAP9, MYH3, CPSF7, LOC440300, GANAB, POGLUT1, RFFL, LINC01530, SNORD5, EGR2, SKIC2, TMEM161B, HIVEP1, SLC35E1, ZNF696, LOC100506473, PDCD11, INPP4A,
MIR1226, RPL32P3, ORAI2, ZNF35, DEPTOR, FAM229A, DHRS4L2, TTC31, DUSP28, ZNF692, BTBD18, ANKZF1, INTS5, LOC399815, CEP295, MAK16, RGL4, TMED5, PCDH12, LIME1, LOC642441, CALML4, PPAN, RASSF5, TMEM39A,
APOBEC2, SCARNA15, MIR3651, LOC202181, CLEC2D, C17orf107, DENND2C, LOC100287497, KHDC4, YJU2B, SEMA4A, SNORA52, GGT1, ZNF815P, GOLGA2P5, SLC25A46, AKAP17A, GCDH, GAPDHS, SNORA62, MON1B, NHLH1, PLEKHO1, SLC25A42, LRTM3,
ADO, SNHG3, UBXN4, DLEC1, LRRC69, NOXRED1, HCLS1, SNORD18A, EDEM2, PIPSL, MIR4690, TRIM72, IL16, LY75-CD302, SNORD78, PARGP1, NUP214, ZNF439, HSD17B8, CBLN3, MIR616, LRIF1, ARRDC1-AS1, LOC256880, WEE2-AS1,
SHMT2, NDUFB7, LOC100507554, SSR1, PDK1, ZNF195, RAD51L3-RFFL, ZNF45, MBD2, SEC24D, ZDHHC18, ALG5, MIR570, CLPP, MATN1, DDHD1, WDR83OS, SPCS3, BCS1L, LOC100653247, C19orf25, ZBTB40, MIR4746, MIR4517, HYOU1,
MIR3934, PAAF1, ASH1L-AS1, SEC16B, LOC100379224, POLR1HASP, RUSF1, GPR179, QTRT1, HSDL2-AS1, MIR635, RFX5, PABPC1L, ANKRD49, TTC13, ZSCAN5B, RRM2, SNORA6, KATNB1, KASH5, ZNF830, HAX1, TICAM1, WDR45, LOC100507670,
SNORD63, POLR3D, PRDX5, DHRS4L1, DERL3, EZH1, METAP1D, HPS1, MIR4722, STKLD1, TIRAP, MIR7-1, WARS1, PRMT1, USO1, CCER2, HCST, SNORA1, UBXN6, EIF3F, TSACC, MIR4685, HINT2, TERT, MIR25,
ZNF200, TBC1D17, PCBP1-AS1, TTC41P, EIF2B1, HCG27, DCAF4L1, CCDC159, TXNDC5, EPCIP-AS1, MAN1A1, MFAP4, ZNF691, SEC23B, SRP14-DT, RGL1, TTC14, FBXO48, DNAH5, GTPBP3, CADPS2, ALX3, PLAGL2, RBM12B-AS1, LOC401127,
ZBTB1, TRPT1, PITPNA-AS1, GGA1, ATM, SNORA8, SCARNA13, ZNF230, MIR3652, CATSPERH, SNORD22, ZFP69B, RNF122, RTN3, SNX29, GIPR, SLC1A5, CBS, SELENOK, ATP8B2, WASHC1, ZNF780A, LINC00921, UBA6-DT, CATSPERQ,
ZFP91-CNTF, CIMAP1B, C19orf44, SSR4, LOC100507599, KXD1, CHERP, PYGM, SH3BP2, USE1, BLOC1S5-TXNDC5, RCOR3, ZNF181, ARL14EP, GOLGA2P7, ARID3B, DNAJC4, SMAP2, LOC100506472, STRBP, ADHFE1, IZUMO4, RUNX2, NEK8, LOC642846,
NLRC4, UQCC5, RBM45, STBD1, APRG1, ZNF562, ZSCAN22, SNORD10, PIM2, PTPN7, ANKRD36, ZNF490, FAM156A, RHBDD1, SLC7A5P2, SNORD96A, TTC38, SNORD18B, UFM1, SNORD103A, LOC100287329, LINC00999, NOL8, MARS1, ELL2,
ZSCAN5A, PRR22, PINX1, MIR4258, MIR4658, GABPB1-AS1, DESI2, OSBPL7, SLC30A7, DNAJB9, GLCCI1, RNPC3, PDCL3P4, TMEM268, ARPC5L, SNORA5A, ZNF44, LOC284009, GORAB, MIR611, GUSBP2, SLC52A2, SEC24A, LOC653160, ITIH4,
SPATA24, MIR877, ZFP64, N4BP2L2-IT2, NBPF15, SF3B2, RASA2, SLC23A3, ANKRD24, SYCE2, ACRV1, RPS6KA5, LOC653712, FAM47E-STBD1, FLJ38717, TTI2, PHRF1, TSSK3, MTHFD2, WDR74, SNORD44, PET100, TMEM138, ZGLP1, NKAPD1,
LMAN1, GPHRA, ZDHHC24, RBM15, MTF1, MIR1909, TMED10P1, SNORA25, NPPA, ARHGAP30, TENT5C, FAM86C1P, SERP1, SH3TC1, DENND1B, DCAF1, UTP25, DCAF8, LRP2BP, LOC100287049, ADAM22, ZNF7, FLT3LG, DCAF16, SP140,
ATAD3C, CRYZ, ZNRD2, LAPTM5, UBA52, FBXL8, LOC100507395, KDM2A, TTC9C, RAD23A, MSANTD2, ARID4B, CCNT1, RAB8A, KCNAB3, TMCC1-DT, CRTC2, NPIPB4, TYW1B, KLF13, CFAP57, CYP27B1, ARHGAP11B, SNHG10, SLC7A1,
ZNF3, GMDS-DT, TRPV1, CLIC2, ZNF267, EEF1AKMT3, KRI1, LOC407835, CYP2D6, RPL8, RCCD1, SDHAP2, METTL17, EEF2, PIF1, SLC5A2, ARHGAP45, RNF126, ZDHHC11B, APBB3, DPP3, LOC100131564, MOGS, RPL18A, ZNF772,
TBR1, UBE4A, BGLAP, TMC2, RFT1, TMED1, PAQR6, FAR1, PFDN6, SIRT4, LOC100506124, NBR2, PLXNC1, SNORD110, EP400P1, BTG2, MIR1307, ZPR1, GUCA1B, SLFNL1, STK17B, XPOT, ETV3L, TIMM23B, SELPLG,
LOC148413, TMEM253, TUBGCP6, AP4B1, NFE2L1, GABPB1-IT1, MRPL23, LOC399491, BMP6, RFXAP, HM13, ZBTB25, BMP8B, ZNF513, MED26, FTSJ3, AARS1, LOC441124, MIR186, ASIC3, NFX1, YJU2, SETD7, WDR46, UFSP2,
ZSWIM8-AS1, TRIM54, LINC00662, CHRNB1, BORCS6, PCP2, LINC00852, SRP54, MIR4750, MAN2C1, REX1BD, PNPLA7, DDX18, MIR4691, SNORD31, AP4B1-AS1, CALR, ZNF623, SCARNA12, ZKSCAN8, POP5, LOC286437, KCNN3, BSCL2, RAPSN,
BRAF, RNF113A, NSUN5P1, MRPS14, MIRLET7D, ANKRD12, MSTO2P, FLACC1, LOC100652768, RBM44, SNORD21, CTSS, SLC10A5, HSD17B12, COQ10A, PABPC4, TKFC, UGGT1, PROSER1, SCART1, ZNF251, CFAP68, LOC100288069, TCEANC2, SNORD14C,
DENND3, MDM4, ZNF550, AHSA2P, MAT2A, FAM32A, SLC12A8, LOC100506325, LOC100507564, CNTRL, ZNHIT2, SMG1P1, NAIP, LOC145783, CHST12, LOC100506518, ELP3, NME9, LMBRD2, TMEM218, UCN, PLPP5, CXXC1, KCNJ14, SLC12A2-DT,
ZNF865, LRRC8D, LOC100506379, BRMS1L, LOC100505620, RNF214, H4C16, RNF31, PARP10, FLVCR1-DT, C2orf92, LCT, RELB, SIRT6, TRMO, NARS1, SNORA3B, ZNF436-AS1, SNORA27, EPOR, TRIM11, MBOAT1, PCSK7, TIMM10, HCG18,
SNORA24, RNH1, ACBD4, TMEM216, GNRHR, MRPS25, TRMT1, SDF2L1, SNORA14B, LMAN2, CARD8, CCDC39, C16orf86, MYH7B, VPS11, RTCA-AS1, TLE4, JRK, AP1AR, TMEM175, ZMYND10, MED17, CREBRF, GPR137, SLC4A1,
SECISBP2, FAM111B, PLA2G4B, DENND6B, ZNF322, CABLES1, OSBP, PPIB, ABCB10, TYW3, CCDC57, PGGHG, ANKRD36B, ORMDL1, GTF2F1, RBM26, ALKBH8, FLJ45513, C15orf62, FOXN3-AS1, PIGM, TAF10, TP53INP1, SPCS1, MYBPC2,
NOMO2, TOR3A, AGAP11, COMMD5, SCARNA16, ZNF460, GUSB, COPB1, ITPR1, HDAC10, TEX9, KCND1, LOC100130950, ACTMAP, INCA1, FBXO38, CLUHP3, ZNF84, RNF187, IDNK, ZNF302, SNORD15B, VEGFA, MYO15A, TRABD,
MUSTN1, NCAPD3, ASPRV1, LOC100293044, CCDC7, RMND5B, FABP6, ZNF79, MEN1, FIRRM, CIMAP2, DDIAS, RSKR, DNAJC3, CLP1, CUTC, ZNF700, UBN2, SMG7-AS1, AVIL, ERP29, SNORA71B, ZBTB6, SCLY, PSMD13,
SNORD48, TIFA, UBA5, BCL6B, SLC25A28, SEPTIN1, DESI1, NFYC-AS1, SEC11C, SLC38A10, SNORA60, MOB3A, GAB1, RDH5, LINC03124, MAN1A2, ZNF785, HID1, TSG101, IFNAR1, TFEB, ISG20L2, PLEKHM1P1, LINC00938, TRMT2A,
HERC2P2, TAS2R20, TZMP1, SH2B2, ACAD8, KCNAB1, MIR3656, ZSCAN9, UBAP1L, GNG7, LOC100133039, H1-2, PHKG1, RAD21-AS1, INTS11, ZBTB37, IGFLR1, EIF1AD, DDOST, RILPL2, CNST, LHX4-AS1, ALG10, SNX25, S1PR2,
MCM6, TTC16, SPAG8, ACTA1, IFI27L1, DGLUCY, ARMC6, LOC283922, MIR4657, ZSWIM8, VN1R1, SHBG, DENND4A, RIMS3, CATSPER3, SNX22, MSTO1, NEIL1, MAN2B1, AP3D1, SMARCA2, RINL, IKBKE-AS1, NRSN2-AS1, COL9A2,
EIF4EBP3, WDR18, BFSP2, SNORA32, AHCTF1, TRIM27, CDHR2, TMEM232, MYO1F, SLC1A4, PCK2, ZNF132, GPS2, SPRN, HEXD, RBM12B, HSPA5, GGN, CDRT4, CYBC1, FAM117A, CCDC15, GOLGA8B, KHK, SCAMP1-AS1,
ASB16, PHF20L1, SNORD27, ZNF384, MAP4K1, C11orf65, CCDC62, ZNF589, LOC100507460, APOL6, GON4L, PDCD4, MT-TM, RPLP2, OCEL1, CNOT9, CDV3, TAF5, BCL2, SYMPK, TPT1, WIPI1, MOB2, STARD5, PSMD6-AS2,
SNIP1, CTRL, PUS7L, UTP3, ICAM3, FAM111A, SYNE3, CRYGS, TSPYL2, MGC72080, SOCS4, TMED9, PHF7, LINC01347, VPS26B, SNORD19, PA2G4P4, PLA2G6, ZNF441, LOC100289561, ZNF354B, CCDC174, CC2D1A, TVP23C-CDRT4, MTDH,
NPIPB5, TTLL3, LGMN, PPIL2, RPS6KA3, DPM3, RBP5, SGK1, SNORA21, PCOTH, WDR19, SSRP1, ZNF564, METTL18, PRR29, NKAPP1, TUSC2, SUB1, PSMB10, MFSD6, LAP3, TTLL9, CREB3L2, SLC30A6, ALG10B,
PSMA3-AS1, SMA4, TMC8, GOLGB1, CARNS1, CLK2, LENG9, LIMD1, LAMTOR2, GNG3, LENG8, ASB16-AS1, DALRD3, MTR, NANS, RBM4B, TPGS1, LOC100289361, TYW2, MSS51, GBA2, TLR9, DIPK1A, RBM33, SAFB2,
CKLF-CMTM1, ZFP91, SPIN2A, PYCR1, MTHFSD, CACTIN-AS1, MTRF1, CBX4, MPND, NPAT, LOC728323, SNORD83A, SNORD56, SNORA44, RBAK-RBAKDN, LRRC37A4P, CCDC93, PRDM2, CHKB, FCHSD2, HINFP, ARCN1, GRINA, ESR2, ZNF749,
ATG13, CRACR2B, MIEF1, ATP2A1, TATDN3, CCDC134, FAM24B-CUZD1, LOC100288842, INO80D, STX18-AS1, PLCL2, NRIP2, EIF3M, ZNF575, TRAPPC4, TRMT44, SPATA25, RFX7, ERCC4, ACTL10, ZNF767P, NSUN3, DAZAP1, POLQ, ALKBH3,
STARD13, TBC1D3, AANAT, BMP8A, BTAF1, VPS13A-AS1, FAM76B, NFKB1, HYLS1, SRP19, KRTCAP2, GAL3ST3, IRF2, CHRNE, CACTIN, GOLGA8A, ARHGEF12, OXNAD1, SAMD9, RASA4CP, POLR2J4, SNORD30, PAN3-AS1, LOC646719, AMY2B,
E2F4, GSDMB, PDIA6, P2RX5, ASNS, CKLF, CYB561D2, TEPSIN, SNORD46, TWNK, TEC, WDR97, CRYBG3, C8orf44, DNAJB13, PTPN23, DCLRE1A, ARMCX3-AS1, WIPF1, TMEM230, THYN1, SNORD62B, SNORD14D, MED7, H2BC11,
LINC01128, SLC7A5P1, LPCAT4, GADD45B, COX8A, SLC4A9, ZRANB2, MR1, BUB1B, GEN1, SSR3, TMEM44-AS1, MYO1H, CATIP, SIRAL1, MIR4292, ANKRD33B, EEF1G, SNORD79, ACBD3, USP6, SVIP, STOM, SPACDR, LIMD1-AS1,
SNORD51, CASP10, DDX39A, PDCD4-AS1, ATP8B5P, DNAJB14, KCTD15, TMCO1, RPS13, GOLPH3L, TCEANC, ANKRD36C, EML6, DLEU2L, SNORD54, YBEY, AXDND1, TMEM161A, MYCBP2, NOP53, ABHD14A, MIR3620, COL4A3, DDN, CCDC69,
FAM86FP, C1QL3, RPS3, ZNF407-AS1, SNORA71C, C19orf53, ZNF836, PIM1, SARS1, MIR324, CSRNP2, BBIP1, MIR600HG, ASPM, ZNF773, MARS2, ZNF784, CCDC102A, ZNF143, BNIPL, LOC100507033, KIF2A, TNFRSF10A-DT, RAVER1, MIR4315-2,
NPIPB11, SMG1P5, CCDC150, BORCS5, GRIN3B, ACAP1, CFAP44, UBQLN4, MEF2D, CLK4, HOXB9, CAPN11, FBXO46, FBXL9P, SNORD104, AGO2, ATP13A1, MTRR, CYB561D1, ERAP1, ZNF563, ZNF408, TIMM29, CEP83-DT, ANKHD1-EIF4EBP3,
RNF4, FNDC3A, ZBTB39, TRIM41, SNORD38A, MIR4742, ITGB2, TRAM1, CLK1, LINC01134, TUT7, RPRD2, EFCAB5, CLN6, HEMK1, ACSM3, LINC00471, NEAT1, SRD5A3, UBE2G2, SH2D3C, ECPAS, TRAPPC10, UBE2J1, EBLN3P,
TCEA1, CIDEB, IFIH1, ALDH16A1, ZRANB2-AS1, MALINC1, PPP1R27, GPATCH2L, MRE11, CATSPERE, NKTR, RPS15AP10, RPS25, OST4, ADCK5, GCNT7, ZNF678, FLJ37201, FZD7, NDST2, EPB41, MIR4680, GOT1, BICRAL, WDR89,
PRKAR2A-AS1, TINF2, SNORD83B, LOC100132352, LRGUK, SEL1L3, FCHO1, SNORA5C, TLE5, EIF4EBP1, NICN1, ZC3H11A, SLC38A5, KCTD21-AS1
